Factor: mle (maleless)
Species: Drosophila melanogaster
Database: GTRD 18.06
Method: at least one ChIP-seq meta-cluster of the factor in the promoter, -1000 to +100 bp from the transcription start site

Bound genes (378):
4E-T Abcd1 Alg-2 AMPKalpha anne AnxB9 AP-1-2beta APC7 Arl4 Asator asRNA:CR45000 asRNA:CR45009 asRNA:CR45479 asRNA:CR45620 asRNA:CR45908 ATbp Atg16 Atg5 Aven Bap60 bbx bcn92 ben boi Bruce
brv3 BthD bun cac cactin Caf1-180 CalpA capt CG10417 CG10802 CG10804 CG10959 CG11151 CG11178 CG11360 CG11398 CG12096 CG12112 CG12118 CG12236 CG12237 CG12608 CG12818 CG12863 CG13369
CG1416 CG14212 CG14227 CG14787 CG14795 CG14805 CG14817 CG1486 CG14971 CG15027 CG15211 CG15221 CG15247 CG15432 CG15445 CG15601 CG15741 CG15747 CG15767 CG15814 CG1622 CG16903 CG17065 CG17486 CG17490
CG17528 CG17598 CG17600 CG1764 CG17683 CG17883 CG1801 CG18809 CG1943 CG1998 CG2120 CG2202 CG2256 CG2533 CG2540 CG2701 CG2712 CG2887 CG2889 CG2924 CG3107 CG31998 CG32500 CG32573 CG32767
CG32801 CG32816 CG3309 CG33177 CG33217 CG33510 CG33932 CG34434 CG3632 CG3638 CG3651 CG40191 CG40228 CG41128 CG4119 CG42324 CG42512 CG45089 CG5800 CG5895 CG6294 CG6299 CG7024 CG7772 CG8142
CG8249 CG8289 CG8939 CG9114 CG9281 CG9784 CG9902 Chc CkIalpha CkIIalpha CkIIbeta Coa7 corolla Cortactin COX6B Cp110 CR11386 CR33221 CR40190 crm cta cv Cyp28c1 Cyp4ae1 Dbct
Dbp80 Dd deltaCOP Diap1 Dmtn dod Dok dor Dredd dwg eIF2alpha eIF2Bepsilon eIF4B eIF4G1 emb EndoGI Ephrin ERp44 FBgn0016080 FBgn0030294 FBgn0035707 feo fliI fs(1)Yb FucT6
fy g Gbeta13F GCS2alpha Gmap gpp gw HDAC6 hep HERC2 Hers HIP His1:CG33804 htk hts HUWE1 inc Ing3 Ip259 Lamp1 Lamtor5 lic lncRNA:CR32582 lncRNA:CR32660 lncRNA:CR41257
lncRNA:CR42646 lncRNA:CR43242 lncRNA:CR43765 lncRNA:CR44440 lncRNA:CR44441 lncRNA:CR44662 lncRNA:CR44816 lncRNA:CR45181 lncRNA:CR45197 lncRNA:CR45530 lncRNA:CR46258 lt lva Maf1 Mbs MCU MED21 mei-41 mei-P26 Mfe2 MFS10 MFS17 MFS18 mIF2 mir-4958
mir-9370 mldr Moe Mrgn1 mt:ND3 mt:tRNA:Ala-TGC mt:tRNA:Arg-TCG mt:tRNA:Glu-TTC mt:tRNA:N mt:tRNA:Ser-GCT mus101 Mvd Nadsyn nan ND-20 ND-24 ND-49 ND-AGGG ND-B14.5A ND-MNLL Ndc80 nej Nemp Nepl8 Nf-YC
Nipped-A nocte nod nonC Ntf-2 Nubpl nuf Nup205 Ocrl Ogg1 orion p115 Paics pan Parp1 Pfrx PGAP1 ph-d Pi4KIIIalpha pico PlexB Polr1E Polr2F Pomp Pp2B-14D
Pp4-19C PPP4R2r PRL-1 Prp5 Prtl99C psq r Rab21 Rbcn-3A Reg-2 Remo RhoGAP16F RhoGAPp190 ric8a rl Roc1a RpL10 RpL21 RpL38 RpL5 RpL7A Rpp20 RpS15Aa RpS27A RpS3
Rpt4 Rpt6 rudhira S6kII S6KL Sec16 Sec61gamma Septin1 Set2 Sfp24F sgg shop shtd Sik2 Sirt4 sl Slmap SMC3 Smyd3 snoRNA:Me18S-C1366 snoRNA:Me28S-C3227a snoRNA:Me28S-C3227b Spf30 Spf45 Spn
Spt7 Spx SrpRalpha step su(sable) su(w[a]) sw sws Syx16 Tango14 Tango5 Tao TH1 THADA Tim17b tko Top3beta Trf4-1 tRNA:Arg-TCG-1-1 tRNA:Arg-TCG-2-2 tRNA:Ile-AAT-2-1Psi tRNA:Pro-CGG-1-1 tRNA:Ser-AGA-3-2 tRNA:Ser-CGA-1-3 ttm50
tty tun Ubc7 Ubi-p5E Ubqn Ucp4A Uhg5 unc Unc-76 Upf1 UQCR-14 ush Usp2 VhaPPA1-1 VhaSFD Vps11 Vps4 vtd wap wapl waw wgn wisp wuho xit
XRCC1 z zpg
